Phase 1 - inactivation of fast Na+ channels
Rattus norvegicus, Reactome, Enrichment Map gene sets

Identifier: R-RNO-5576894.1
Note: members projected from human orthologs

Genes (7):
Kcnd1 Kcnd2 Kcnd3 Kcnip1 Kcnip2 Kcnip3 Kcnip4
